Organism: Homo sapiens
Source: Enrichr library CellMarker 2024
Set type: marker genes of a cell type
Resource: http://bio-bigdata.hrbmu.edu.cn/CellMarker/

Genes (17):
ACTA2, APOE, COL1A1, COL1A2, COL3A1, DCN, LIMCH1, LUM, MYH11, PDGFRA, PDGFRB, PECAM1, POSTN, RGS5, TAGLN, VWF, WT1

Set: Stromal Cell Lung Human
